Relations of Homo sapiens CD80 in curated interaction databases, through Pathway Commons

CD80 interacts with ABCB8 (BioGRID) [PMID 33961781]; ABHD17B (BioGRID) [PMID 33961781]; AP3M1 (BioGRID) [PMID 33961781]; ARMC6 (BioGRID) [PMID 33961781]; ATL3 (BioGRID) [PMID 33961781]; ATM (BioGRID) [PMID 33961781]; ATP6V1H (BioGRID) [PMID 33961781]; ATR (BioGRID) [PMID 33961781]; BCS1L (BioGRID) [PMID 33961781]; BDH1 (BioGRID) [PMID 33961781]; BRAT1 (BioGRID) [PMID 33961781]; BTAF1 (BioGRID) [PMID 33961781]; BZW1 (BioGRID) [PMID 33961781]; C17orf75 (BioGRID) [PMID 33961781]; CD274 (IntAct/BioGRID) [PMID 18585785, 20587542, 21982860, 23417675, 31000591]; CD28 (BIND/IntAct/DIP/BioGRID/HPRD) [PMID 1847722, 2164219, 7545666, 7964482, 15610849, 21982860]; CD86 (IntAct/BioGRID/HPRD) [PMID 12606712, 25241761]; COQ5 (BioGRID) [PMID 33961781]; CTLA4 (BIND/IntAct/BioGRID/HPRD) [PMID 7545666, 11279502, 15610849, 20587542, 21982860]; DDX39A (BioGRID) [PMID 32393512]; DNAAF5 (BioGRID) [PMID 33961781]; DPH6 (BioGRID) [PMID 33961781]; EXOC6 (BioGRID) [PMID 33961781]; FADS1 (BioGRID) [PMID 33961781]; FAM118B (BioGRID) [PMID 33961781].
CD80 interacts with FASTKD1 (BioGRID) [PMID 33961781]; FASTKD3 (BioGRID) [PMID 33961781]; GOLPH3L (BioGRID) [PMID 33961781]; GPD1L (BioGRID) [PMID 33961781]; HSPA12A (BioGRID) [PMID 33961781]; IDH2 (BioGRID) [PMID 33961781]; INTS1 (BioGRID) [PMID 33961781]; INTS2 (BioGRID) [PMID 33961781]; KNTC1 (BioGRID) [PMID 33961781]; MAD2L2 (BioGRID) [PMID 33961781]; MTOR (BioGRID) [PMID 33961781]; MTX1 (BioGRID) [PMID 33961781]; NAV1 (BioGRID) [PMID 33961781]; NF1 (BioGRID) [PMID 33961781]; NGFR (IntAct/BioGRID) [PMID 21982860]; NOL11 (BioGRID) [PMID 33961781]; NR2F2 (BioGRID) [PMID 33961781]; ORC5 (BioGRID) [PMID 33961781]; OTULIN (BioGRID) [PMID 33961781]; PARL (BioGRID) [PMID 33961781]; PDCD1 (IntAct) [PMID 20587542]; PDK1 (BioGRID) [PMID 33961781]; PDS5A (BioGRID) [PMID 33961781]; PDS5B (BioGRID) [PMID 33961781]; PDXDC1 (BioGRID) [PMID 33961781].
CD80 interacts with POTEF (BioGRID) [PMID 33961781]; PRKDC (BioGRID) [PMID 33961781]; PXMP2 (BioGRID) [PMID 33961781]; RTL8C (BioGRID) [PMID 33961781]; SFXN3 (BioGRID) [PMID 33961781]; SFXN5 (BioGRID) [PMID 33961781]; SLC25A17 (BioGRID) [PMID 33961781]; SLC25A24 (BioGRID) [PMID 33961781]; SLC25A25 (BioGRID) [PMID 33961781]; SLC25A26 (BioGRID) [PMID 33961781]; SLC25A30 (BioGRID) [PMID 33961781]; SLC25A5 (BioGRID) [PMID 33961781]; STK17B (BioGRID) [PMID 33961781]; TAF1 (BIND) [PMID 12808131]; TBRG4 (BioGRID) [PMID 33961781]; TFB2M (BioGRID) [PMID 33961781]; THADA (BioGRID) [PMID 33961781]; TNPO2 (BioGRID) [PMID 33961781]; TNPO3 (BioGRID) [PMID 33961781]; TTI2 (BioGRID) [PMID 33961781]; TUBA4A (BioGRID) [PMID 33961781]; TUBB3 (BioGRID) [PMID 33961781]; UFL1 (BioGRID) [PMID 33961781]; UTP20 (BioGRID) [PMID 33961781]; VAC14 (BioGRID) [PMID 33961781].
CD80 interacts with XPO7 (BioGRID) [PMID 33961781]; XRCC3 (BioGRID) [PMID 33961781]; ZW10 (BioGRID) [PMID 33961781].